# WAY-301893

Organism: Homo sapiens
Source: Probes & Drugs

Targets (9):
- MEN1 (menin 1): biochemical pActivity 4.4
- MAPT (microtubule associated protein tau): biochemical pActivity 4.78
- NPSR1 (neuropeptide S receptor 1): biochemical pActivity 4.9
- FFP: biochemical pActivity 4.7
- TGR: biochemical pActivity 4.5
- ALDH1A1 (aldehyde dehydrogenase 1 family member A1): biochemical pActivity 4.65
- POLB (DNA polymerase beta): biochemical pActivity 4.05
- BLM (BLM RecQ like helicase): biochemical pActivity 4.4
- KMT2A (lysine methyltransferase 2A): biochemical pActivity 4.4
